Organism: Homo sapiens
Source: ChEA3 tissue library, fibroblast
Content: genes co-expressed with the factor in samples of this tissue

Co-expressed genes (300):
HBZ GAGE12C GAGE12D HBZP1 RHAG HBG1 SRD5A2 MTCO1P40 PRELP CD3D SURF6P1 SHC2 HBG2 IGFBP5 EBF4 AC096664.2 ASTN1 RP11-241N4.2 DLK1 OR2AT4 ABCB10P1 IMP3P1 RP11-793L10.1 PRAG1 FGF17
CNGA4 LEFTY2 RNF175 HMGN2P13 PTCHD3 ARL2BPP7 PTPRU CALCR RP11-339D20.1 EEF1A1P5 TPT1P4 ALX4 MARK1 CER1 GAPDHP57 KCNH8 RP11-822E23.5 LEFTY1 CCKBR RP13-346H10.2 TSPEAR ZNF853 DIO3 TUBB4BP6 SORCS1
COL2A1 RP4-539M6.18 TRPM2 TMEM121B FZD5 FCER1A IQCF5 STH KLF1 RPRM EDA SLC5A9 COL6A4P2 MMP15 SREBF2 REPIN1 H2BW1 LRRC3 FAM184A SBSPON AC090498.1 SNX19P1 RP11-207F8.1 KB-226F1.5 ACTG1P15
RP11-137P24.5 RP11-15E1.4 CELSR1 VWF COLEC12 ZNF703 SREBF1 HOXA11 SEMA3E SOX17 HTR1E MEGF8 RAB17 RP11-21C4.4 ADGRA2 RSL24D1P9 UNC5B KEL MSRB1P1 FBN3 GSC ANK1 USP24P1 RP11-655M14.4 LOXL4
RPL21P75 LRRC37A12P ZBTB47 DCHS1 RP11-1109M24.12 ALPK3 AMIGO1 GS1-69O6.1 ROBO2 PDCL2P1 PLPPR3 EOMES MARCHF11 NALF2 CPSF1P1 AC111200.7 CBY2 AC104389.1 EFNB3 OTX2 MYO3A RP11-467M13.3 CABS1 ROR2 CXCR4
ZNF768 DAB2IP RP11-12M9.4 FADS2 ITM2C OVCH2 PLCD3 LIMK1 MEGF6 DAG1 OAF RP11-23J9.3 PLXNA2 INO80B-WBP1 B4GALNT3 TIMP2 CAMSAP3 CLVS2 ACTR1B ITLN2 FZD2 APP DSCAM SMO SH3GL2
MKX SLC25A23 GRK2 FBXL19 NMNAT1P3 PBX2 NMU FOXO4 RP11-40A7.2 VASH1 SHISAL2B CNTNAP2 LRP5 TRAV8-6 COL4A6 CCDC177 FGFR3 MEX3D TLE5 ZBED10P TNS3 WDTC1 TSHZ1 SH3GLB2 ALAS2
C2CD4C DPYSL4 RP11-475C16.1 CSNK1G2 RHOXF1 PRKCB KIF1C VWFP1 PDXK ROBO2P1 DVL2 PPP1R26 RAB11FIP3 CMTM4 MLLT6 PPP6R2P1 E2F6P4 ARHGEF25 ESRRAP1 ARHGEF16 ISYNA1 RP11-193E15.4 ARHGAP40 GATA4 FKBP4P7
MRC2 ZNF865 CTD-2545G14.7 CARM1 MYL7 POU4F1 B4GALNT4 RPL13P12 RAPGEF1 MTA1 THBS1 RP11-756G12.1 FAM43A EPHB3 PNMA8A IGFBP4 CXorf65 SEMA4C RP11-104D21.1 COL23A1 NCK2 RP11-490G8.1 NUP62CL RPS2P5 MERTK
AGRN RP11-577H5.5 RHOXF1P1 RP11-122G18.7 CDH2 RP11-655M14.14 SPINDOC CTD-2014B16.2 EXTL3 MS4A4A SLC35E2B RP11-93L14.1 CAPNS1P1 RP11-697E23.1 FTLP3 KIF26A FOXC1 FTH1P16 PTP4A3 LAMP1 PGAP6 DAAM2 BOK PGGHG CSNK1E
MAZ LEMD2 CLEC4F CPXM2 CTD-2287O16.1 TMC6 NHSL3 CLEC11A PLCG1 MAGEA2B SLC2A4RG ARHGEF11 GRAMD4 MYL9 DUSP15 SYNDIG1 SPDYC ELFN1 KCNB2 ACTBP1 ARHGAP39 APLP2 CTD-3107M8.2 NPPB PTK7
RAI1 TBC1D9B CPSF1 AL031601.4 HNRNPA0 PRR12 PLXND1 MTCO1P12 VARS2 NR2F6 DUX4L10 DUX4L11 DUX4L14 DUX4L15 ARVCF MID1IP1 MRPS21P1 OR8G3 RTN4RL1 SEMA3B PACS2 DGCR2 SLC7A5 OLFM2 ACTG1P23

Transcription factor: GATA1 (GATA binding protein 1)
